# glycerate 2-kinase activity

Organism: Pseudomonas aeruginosa PAO1
Source: Gene Ontology annotations
Aspect: molecular function
Evidence codes: IBA biological aspect of ancestor

Catalysis of the reaction: D-glycerate + ATP = 2-phospho-D-glycerate + ADP.

Genes annotated directly (1):
- PA1052 (hypothetical protein): enables, IBA

Identifier: GO:0043798
Synonyms: D-glycerate 2-kinase activity
Parent terms: is a kinase activity; is a phosphotransferase activity, alcohol group as acceptor
